# alcohol dehydrogenase (NAD+) activity

Organism: Homo sapiens
Source: Gene Ontology annotations
Aspect: molecular function
Evidence codes: EXP inferred from experiment; IBA biological aspect of ancestor; IDA direct assay; IEA electronic annotation; ISS sequence or structural similarity; TAS traceable author statement

Catalysis of the reaction: an alcohol + NAD+ = an aldehyde or ketone + NADH + H+.

Genes annotated directly (9):
- ADH1A (alcohol dehydrogenase 1A (class I), alpha polypeptide): enables, IDA (has input butan-1-ol; has input pentan-1-ol; has input isobutanol; has input isoamylol; has input cyclohexanol) PMID:2738060; IDA PMID:9982; IEA
- ADH1B (alcohol dehydrogenase 1B (class I), beta polypeptide): enables, IDA PMID:2398055; IDA (has input butan-1-ol; has input pentan-1-ol; has input isobutanol; has input isoamylol; has input cyclohexanol) PMID:2738060; IDA (has input propan-1-ol; has input hexan-1-ol; has input propan-2-ol; has input butan-2-ol; has input octan-2-ol) PMID:3676282; IDA (has input ethanol; has input methanol; has input 16-hydroxyhexadecanoate; has input benzyl alcohol; has input cyclohexanol) PMID:6342669; 2 more
- ADH1C (alcohol dehydrogenase 1C (class I), gamma polypeptide): enables, IDA (has input butan-1-ol; has input pentan-1-ol; has input isobutanol; has input isoamylol; has input cyclohexanol) PMID:2738060; IDA (has input propan-2-ol; has input butan-2-ol) PMID:3676282; IDA (has input ethanol; has input methanol; has input 16-hydroxyhexadecanoate; has input benzyl alcohol; has input cyclohexanol) PMID:6342669; IDA PMID:6391957; 2 more
- ADH4 (alcohol dehydrogenase 4 (class II), pi polypeptide): enables, IDA PMID:10407146; IDA PMID:16787387; IDA PMID:3466164; IBA; 1 more
- ADH5 (alcohol dehydrogenase 5 (class III), chi polypeptide): enables, EXP PMID:8460164; IEA; IBA
- ADH6 (alcohol dehydrogenase 6 (class V)): enables, IDA PMID:1755855; IEA
- ADH7 (alcohol dehydrogenase 7 (class IV), mu or sigma polypeptide): enables, IDA (has input thiodiglycol) PMID:10969996; IDA PMID:7876099; TAS PMID:8074657; EXP PMID:9600267; 1 more
- ADHFE1 (alcohol dehydrogenase iron containing 1): enables, IEA; IBA
- DHRS9 (dehydrogenase/reductase 9): enables, IDA PMID:11304534

Genes annotated directly: enables, IEA (11):
H6PD, HSD3B2, RDH16, AKR1C2, RDH5, SORD, AKR1C1, HSD17B10, HSD17B6, DHRSX, HSD3B1

Further genes annotated to more specific terms (10):
RDH10, AKR1C3, RDH12, SDR9C7, DHRS3, DHRS7C, HSD17B13, RDH8, SDR16C5, RDH11

Identifier: GO:0004022
Synonyms: aldo-keto reductase (NAD) activity
Parent terms: is a alcohol dehydrogenase [NAD(P)+] activity
Child terms with annotated genes: L-iditol 2-dehydrogenase (NAD+) activity (1); octanol dehydrogenase (NAD+) activity (1); all-trans-retinol dehydrogenase (NAD+) activity (20); 11-cis-retinol dehydrogenase (NAD+) activity (2); ethanol dehydrogenase (NAD+) activity (2); butanol dehydrogenase (NAD+) activity (2)
